# protein-succinyllysine desuccinylase activity

Organism: Escherichia coli K-12
Source: Gene Ontology annotations
Aspect: molecular function
Evidence codes: IDA direct assay

Catalysis of the reaction: N(6)-succinyl-L-lysyl-[protein] + NAD+ + H2O = 2''-O-succinyl-ADP-D-ribose + nicotinamide + L-lysyl-[protein].

Genes annotated directly (1):
- cobB (CobB-S;protein-lysine deacetylase/desuccinylase/lipoamidase): enables, IDA PMID:24176774

Identifier: GO:0036055
Synonyms: peptidyl-succinyllysine desuccinylase activity
Parent terms: is a NAD-dependent protein lysine deacylase activity
